Organism: Schizosaccharomyces pombe
Source: Gene Ontology annotations
Aspect: molecular function
Evidence codes: IBA biological aspect of ancestor; IEA electronic annotation

Genes annotated directly (3):
- app1 (actin cortical patch protein): enables, IEA; IBA
- ned1: enables, IBA
- SPOM_SPBC409.18: enables, IEA; IBA

GO term: phosphatidate phosphatase activity
Catalysis of the reaction: a 1,2-diacylglycerol 3-phosphate + H2O = a 1,2-diacyl-sn-glycerol + phosphate.
Identifier: GO:0008195
Synonyms: phosphatidate phosphohydrolase activity
Parent terms: is a lipid phosphatase activity
